agammaglobulinemia 4
Homo sapiens, Rat Genome Database disease ontology annotations

An agammaglobulinemia that has material basis in a mutation a homozygous mutation in the BLNK gene on chromosome 10q23.2.

Identifier: DOID:0060027
Synonyms: AGM4; autosomal recessive agammaglobulinemia 4; autosomal recessive agammaglobulinemia due to BLNK defect; B cell linker protein deficiency; BLNK deficiency
Parent terms: is a autosomal recessive disease; is a agammaglobulinemia
Evidence codes: IAGP association of genotype and phenotype

Genes annotated directly (1):
- BLNK (B cell linker): IAGP from ClinVar; IAGP from OMIM; IAGP from ClinVar PMID:10583958; 4 more
